Organism: Danio rerio
Source: Alliance of Genome Resources curated wild-type expression
Aspect: zebrafish anatomy

Genes expressed here (1):
- sema3aa (sema domain, immunoglobulin domain (Ig), short basic domain, secreted, (semaphorin) 3Aa): (Pharyngula:Prim-15, RNA in situ) PMID:10386838

Structure: MiD3cl
Hindbrain interneuron, part of rhombomere 6, with one caudal-lateral neuron in each hemi-rhombomere.  The fibers pass through the lateral longitudinal fasciculus.
Identifier: ZFA:0005195
Synonyms: middle dorsal 3 contralateral llf interneuron 
Parent terms: is a hindbrain interneuron; is a reticulospinal neuron; part of rhombomere 6
